# Ullrich congenital muscular dystrophy 1A

Organism: Rattus norvegicus
Source: Rat Genome Database disease ontology annotations
Evidence codes: ISO sequence orthology; ISS sequence or structural similarity

An Ullrich congenital muscular dystrophy characterized by generalized muscle weakness and striking hypermobility of distal joints in conjunction with variable contractures of more proximal joints and normal intelligence that has material basis in homozygous, compound heterozygous, or heterozygous mutation in the COL6A1 gene on chromosome 21q22.

Genes annotated directly (3):
- Col6a1 (collagen type VI alpha 1 chain): ISO from OMIM; ISO from ClinVar PMID:15689448; ISS from MouseDO
- Col6a2 (collagen type VI alpha 2 chain): ISO from ClinVar PMID:11381124
- Col6a3 (collagen type VI alpha 3 chain): ISO from ClinVar PMID:11992252

Identifier: DOID:0060946
Synonyms: UCMD1A
Parent terms: is a Ullrich congenital muscular dystrophy
